Organism: Gallus gallus
Source: Gene Ontology annotations
Aspect: biological process
Evidence codes: IBA biological aspect of ancestor; IEA electronic annotation

Genes annotated directly (4):
- ANKRD13B (ankyrin repeat domain 13B): involved in, IBA
- LRPAP1 (LDL receptor related protein associated protein 1): involved in, IEA
- ANKRD13D (ankyrin repeat domain 13D): involved in, IBA
- ANKRD13A (ankyrin repeat domain 13A): involved in, IBA

Further genes annotated to more specific terms (47):
- AAK1 (AP2 associated kinase 1)
- ADIPOQ (adiponectin, C1Q and collagen domain containing)
- ATAD1 (ATPase family, AAA domain containing 1)
- B2M (beta-2-microglobulin)
- BICD1 (BICD cargo adaptor 1)
- BMP2K (BMP2 inducible kinase)
- CBL (Cbl proto-oncogene)
- CCDC32 (coiled-coil domain containing 32)
- CD63 (CD63 molecule)
- CLU (clusterin)
- DAB2 (DAB adaptor protein 2)
- DGKD (diacylglycerol kinase delta)
- DRD4 (dopamine receptor D4)
- EGF (epidermal growth factor)
- FMR1 (Fragile X messenger ribonucleoprotein 1)
- GRASP (general receptor for phosphoinositides 1 associated scaffold protein)
- GREM1 (gremlin 1, DAN family BMP antagonist)
- HIP1 (huntingtin interacting protein 1)
- INSR (insulin receptor)
- IQSEC1 (IQ motif and Sec7 domain 1)
- IQSEC3 (IQ motif and Sec7 domain 3)
- ITGB3 (integrin subunit beta 3)
- LDLRAP1 (low density lipoprotein receptor adaptor protein 1)
- LOC107051449 (beta-arrestin-1)
- NCDN (neurochondrin)
- NEU3 (neuraminidase 3)
- NRG1 (neuregulin 1)
- OPHN1 (oligophrenin 1)
- OSGIN1 (oxidative stress induced growth inhibitor 1)
- PCSK9 (proprotein convertase subtilisin/kexin type 9)
- PICALM (phosphatidylinositol binding clathrin assembly protein)
- PICK1 (protein interacting with PRKCA 1)
- PPP3R1 (protein phosphatase 3 regulatory subunit B, alpha)
- PPT1 (palmitoyl-protein thioesterase 1)
- RAB21 (RAB21, member RAS oncogene family)
- RABEP1 (rabaptin, RAB GTPase binding effector protein 1)
- RSPO1 (R-spondin 1)
- SDCBP (syndecan binding protein)
- SFRP4 (secreted frizzled related protein 4)
- SMAP1 (small ArfGAP 1)
- SUSD4 (sushi domain containing 4)
- SYT17 (synaptotagmin 17)
- TBC1D5 (TBC1 domain family member 5)
- UNC119 (unc-119 lipid binding chaperone)
- USH1G (USH1 protein network component sans)
- VAC14 (Vac14, PIKFYVE complex component)
- WDR54 (WD repeat domain 54)

GO term: regulation of receptor-mediated endocytosis
Any process that modulates the frequency, rate or extent of receptor mediated endocytosis, the uptake of external materials by cells, utilizing receptors to ensure specificity of transport.
Identifier: GO:0048259
Synonyms: regulation of receptor mediated endocytosis
Parent terms: is a regulation of endocytosis; is a regulation of vesicle-mediated transport
Regulates: regulates receptor-mediated endocytosis
Child terms with annotated genes: regulation of receptor internalization (33); positive regulation of receptor-mediated endocytosis (21); negative regulation of receptor-mediated endocytosis (13); regulation of clathrin-dependent endocytosis (9)
